Organism: Xenopus laevis
Source: Alliance of Genome Resources disease annotations
Evidence codes: IEA electronic annotation

Associated genes (2):
- chn1.L (chimerin 1 L homeolog): implicated via orthology, IEA based on CHN1 (Hsa)
- chn1.S (chimerin 1 S homeolog): implicated via orthology, IEA based on CHN1 (Hsa)

Disease: Duane retraction syndrome 2
A Duane retraction syndrome that has material basis in heterozygous mutation in the CHN1 gene on chromosome 2q31.
Identifier: DOID:0061028
Synonyms: CHN1-RELATED CONDITION; Duane retraction syndrome type 2; Duane syndrome type 2; DURS2
Parent terms: is a autosomal dominant disease; is a Duane retraction syndrome
